BML-281
Homo sapiens, DGIdb

Targets (6):
- HDAC6 (histone deacetylase 6): inhibitor; GuideToPharmacology
- HDAC10 (histone deacetylase 10): inhibitor; GuideToPharmacology
- HDAC8 (histone deacetylase 8): inhibitor; GuideToPharmacology
- HDAC3 (histone deacetylase 3): inhibitor; GuideToPharmacology
- HDAC1 (histone deacetylase 1): inhibitor; GuideToPharmacology
- HDAC2 (histone deacetylase 2): inhibitor; GuideToPharmacology
